Organism: Homo sapiens
Source: Human Phenotype Ontology gene annotations

Genes with this phenotype in their diseases (20):
- HSPB8 (heat shock protein family B (small) member 8): Charcot-Marie-Tooth disease axonal type 2L (OMIM:608673, 1/1)
- MFN2 (mitofusin 2): Charcot-Marie-Tooth disease, axonal, autosomal recessive, type 2a2b; (OMIM:617087, 2/2)
- POLG (DNA polymerase gamma, catalytic subunit): Mitochondrial neurogastrointestinal encephalomyopathy (ORPHA:298, frequent)
- GDAP1 (ganglioside induced differentiation associated protein 1): Charcot-Marie-Tooth disease type 4A (ORPHA:99948, frequent); Charcot-Marie-Tooth disease recessive intermediate A (OMIM:608340, 2/2)
- NEFL (neurofilament light chain): Charcot-Marie-Tooth disease type 1F (ORPHA:101085, frequent)
- PNPT1 (polyribonucleotide nucleotidyltransferase 1): Spinocerebellar ataxia type 25 (ORPHA:101111, frequent)
- PLEKHG5 (pleckstrin homology and RhoGEF domain containing G5): Charcot-Marie-Tooth disease recessive intermediate C (OMIM:615376, 1/1)
- HK1 (hexokinase 1): Charcot-Marie-Tooth disease type 4G (OMIM:605285)
- RRM2B (ribonucleotide reductase regulatory TP53 inducible subunit M2B): Mitochondrial neurogastrointestinal encephalomyopathy (ORPHA:298, frequent)
- APTX (aprataxin): ataxia, early-onset, with oculomotor apraxia and hypoalbuminemia (OMIM:208920)
- TYMP (thymidine phosphorylase): Mitochondrial neurogastrointestinal encephalomyopathy (ORPHA:298, frequent)
- LMNA (lamin A/C): Charcot-Marie-Tooth disease type 2B1 (ORPHA:98856, frequent)
- PRX (periaxin): Charcot-Marie-Tooth disease type 4F (OMIM:614895)
- SH3TC2 (SH3 domain and tetratricopeptide repeats 2): Charcot-Marie-Tooth disease type 4C (OMIM:601596)
- SACS (sacsin molecular chaperone): Charlevoix-Saguenay spastic ataxia (OMIM:270550)
- TWNK (twinkle mtDNA helicase): mitochondrial DNA depletion syndrome 7 (hepatocerebral type) (OMIM:271245, 2/2)
- MME (membrane metalloendopeptidase): Spinocerebellar ataxia type 43 (ORPHA:497764, frequent)
- LIG3 (DNA ligase 3): Mitochondrial neurogastrointestinal encephalomyopathy (ORPHA:298, frequent)
- ELP1 (elongator acetyltransferase complex subunit 1): Riley-Day syndrome (OMIM:223900)
- SPTLC1 (serine palmitoyltransferase long chain base subunit 1): neuropathy, hereditary sensory and autonomic, type 1A (OMIM:162400)

Phenotype: Decreased number of large peripheral myelinated nerve fibers
A reduced number of large myelinated nerve fibers.
Identifier: HP:0003387
Synonyms: Decreased number of large peripheral myelinated nerve fibres; Depletion of large myelinated fibers; Depletion of large myelinated fibres; Loss of large myelinated fibers; Loss of large myelinated fibres; Loss of larger myelinated nerve fibers
Parent terms: is a Decreased number of peripheral myelinated nerve fibers
